Disease: Menke-Hennekam syndrome
Species: Homo sapiens
Database: Orphanet rare diseases and associated genes
Description: A rare genetic multiple congenital anomalies/dysmorphic syndrome characterized by variable intellectual disability, developmental delay, autistic behavior, short stature, and microcephaly. Additional variable manifestations include feeding problems, vision and hearing impairments, recurrent upper airway infections, and epilepsy. Reported malformations are cryptorchidism and cerebral anomalies. Dysmorphic facial features include short and upslanted palpebral fissures, ptosis, telecanthus, depressed nasal ridge, short nose, anteverted nares, short columella, and long philtrum.
Identifier: ORPHA:592574
Parent terms: is a Malformation syndrome with short stature; is a Multiple congenital anomalies/dysmorphic syndrome-intellectual disability; is a Syndromic renal or urinary tract malformation; is a Genetic multiple congenital anomalies/dysmorphic syndrome-intellectual disability; is a Genetic malformation syndrome with short stature

Associated genes (1):
- CREBBP (CREB binding lysine acetyltransferase): disease-causing germline mutation(s), PMID:27311832
